Transcription factor: Six4 (sine oculis-related homeobox 4) (part 1 of 3)
Species: Mus musculus
Database: TFLink, small- and large-scale evidence

Targets (10285):
1110004F10Rik, 1500011B03Rik, 1700003F12Rik, 1700056E22Rik, 1700064H15Rik, 1700069L16Rik, 1700113H08Rik, 1700128F08Rik, 1810010H24Rik, 1810024B03Rik, 2010109A12Rik, 2010315B03Rik, 2210016L21Rik, 2310009B15Rik, 2310022A10Rik, 2310057M21Rik, 2310061I04Rik, 2410002F23Rik, 2410137M14Rik, 2610008E11Rik, 2610318N02Rik, 2700049A03Rik, 2810021J22Rik, 2810408A11Rik, 3110001I22Rik,
3300002I08Rik, 3830403N18Rik, 4833439L19Rik, 4921504E06Rik, 4930407I10Rik, 4930408O17Rik, 4930447C04Rik, 4930470P17Rik, 4930507D05Rik, 4930519G04Rik, 4930519P11Rik, 4930522L14Rik, 4930523C07Rik, 4930524J08Rik, 4930544D05Rik, 4930544G11Rik, 4930555F03Rik, 4930558K02Rik, 4930583I09Rik, 4931422A03Rik, 4933406P04Rik, 4933408J17Rik, 4933414I15Rik, 4933424G06Rik, 4933427D14Rik,
4933428G20Rik, 4933430I17Rik, 5730522E02Rik, 6430550D23Rik, 6820408C15Rik, 9030612E09Rik, 9130230L23Rik, 9230106D20Rik, 9430015G10Rik, 9530068E07Rik, A130057D12Rik, A4galt, A630001G21Rik, A630010A05Rik, A730049H05Rik, A730061H03Rik, A730071L15Rik, A830005F24Rik, A830082N09Rik, A930004D18Rik, AA474408, AA986860, Aaas, Aacs, Aadat,
Aagab, Aamp, Aar2, Aard, Aars1, Aars2, Aarsd1, Aasdh, Aasdhppt, Aatf, Aatk, Abat, Abca1, Abca12, Abca13, Abca14, Abca17, Abca2, Abca3, Abca4, Abca8a, Abca8b, Abcb7, Abcc1, Abcc10,
Abcc12, Abcc4, Abcc5, Abcc8, Abcc9, Abcd2, Abcd3, Abcd4, Abce1, Abcf1, Abcf2, Abcg2, Abcg4, Abhd10, Abhd11, Abhd12, Abhd12b, Abhd13, Abhd14a, Abhd14b, Abhd15, Abhd16a, Abhd16b, Abhd17a, Abhd17c,
Abhd18, Abhd2, Abhd4, Abhd5, Abi1, Abi2, Abitram, Abl1, Ablim1, Ablim2, Ablim3, Abr, Abraxas1, Abraxas2, Abt1, Abtb1, Acaa1a, Acaa1b, Acaa2, Acaca, Acacb, Acad10, Acad11, Acad12, Acad8,
Acad9, Acadm, Acads, Acadsb, Acadvl, Acap3, Acat2, Acat3, Acbd3, Acbd4, Acbd5, Acbd6, Acbd7, Accs, Acer1, Acer3, Ache, Acin1, Ackr3, Ackr4, Acly, Aco1, Aco2, Acot1, Acot10,
Acot11, Acot12, Acot13, Acot2, Acot3, Acot7, Acot8, Acot9, Acox1, Acox2, Acox3, Acp1, Acp2, Acp3, Acp6, Acr, Acsbg1, Acsf2, Acsf3, Acsl1, Acsl3, Acsl4, Acss2, Acss3, Acta2,
Actb, Actbl2, Actc1, Actg2, Actl6a, Actn1, Actn3, Actn4, Actr10, Actr1b, Actr2, Actr3, Actr5, Actr6, Actr8, Actrt3, Acvr1, Acvr1b, Acvr2a, Acvrl1, Acy1, Acy3, Acyp1, Acyp2, Adad1,
Adam11, Adam12, Adam15, Adam17, Adam18, Adam19, Adam1b, Adam2, Adam22, Adam28, Adam3, Adam30, Adam32, Adam33, Adam5, Adam8, Adam9, Adamts1, Adamts10, Adamts12, Adamts17, Adamts3, Adamts4, Adamts6, Adamts7,
Adamts9, Adamtsl1, Adamtsl2, Adamtsl3, Adamtsl4, Adamtsl5, Adap1, Adap2, Adar, Adarb1, Adat1, Adat3, Adck1, Adck2, Adck5, Adcy7, Adcy8, Add1, Add2, Add3, Adgb, Adgra2, Adgra3, Adgrb1, Adgrb2,
Adgrb3, Adgre5, Adgrf4, Adgrg1, Adgrg5, Adgrg6, Adgrl1, Adgrl2, Adgrl3, Adgrv1, Adh1, Adh5, Adh6b, Adhfe1, Adi1, Adipor1, Adk, Adm, Adnp, Ado, Adora1, Adora2a, Adpgk, Adprh, Adprm,
Adprs, Adra1d, Adra2b, Adrb2, Adrm1, Adsl, Adss1, Adss2, Aebp1, Aebp2, Aen, Afap1, Afap1l2, Afdn, Aff1, Aff2, Aff4, Afg1l, Afg2a, Afg3l1, Afg3l2, Afmid, Aftph, Aga, Agap1,
Agbl2, Agbl3, Agbl4, Agbl5, Agfg1, Agfg2, Agk, Agl, Ago1, Ago2, Ago3, Agpat1, Agpat3, Agpat4, Agps, Agrn, Agtpbp1, Agtr1b, Agtrap, Ahctf1, Ahcyl1, Ahcyl2, Ahdc1, Ahi1, Ahnak,
Ahrr, Ahsa1, Ahsa2, AI606181, AI854703, AI987944, Aida, Aifm1, Aifm3, Aig1, Aimp1, Aip, Aire, Airim, Ajuba, Ak2, Ak3, Ak4, Ak6, Ak8, Ak9, Akap10, Akap11, Akap13, Akap17b,
Akap7, Akap9, Akirin1, Akr1a1, Akr1b1, Akr1b8, Akr1c14, Akr1c19, Akr1e1, Akt1s1, Akt3, Aktip, Alad, Alas1, Alas2, Alcam, Aldh16a1, Aldh18a1, Aldh1a1, Aldh1b1, Aldh1l1, Aldh1l2, Aldh2, Aldh3a1, Aldh3a2,
Aldh3b1, Aldh4a1, Aldh5a1, Aldh6a1, Aldh7a1, Aldh9a1, Aldoa, Aldoart1, Aldoc, Alg1, Alg10, Alg12, Alg13, Alg14, Alg2, Alg3, Alg5, Alg8, Alg9, Alkal1, Alkbh1, Alkbh2, Alkbh3, Alkbh4, Alkbh6,
Alkbh7, Alkbh8, Alox12b, Alox12e, Aloxe3, Alpk1, Alpk2, Als2, Als2cl, Alyref, Alyref2, Amacr, Ambra1, Amdhd2, Amer2, Amfr, Amigo2, Amn1, Amot, Amotl1, Amotl2, Ampd1, Ampd2, Amz2, Anapc1,
Anapc10, Anapc11, Anapc13, Anapc15, Anapc16, Anapc2, Anapc4, Anapc5, Ang, Angel1, Angpt1, Angpt2, Angptl2, Angptl4, Ank, Ank2, Ank3, Ankar, Ankdd1b, Ankef1, Ankfy1, Ankhd1, Ankib1, Ankk1, Ankle1,
Ankle2, Ankra2, Ankrd1, Ankrd10, Ankrd13a, Ankrd13c, Ankrd13d, Ankrd16, Ankrd17, Ankrd2, Ankrd22, Ankrd24, Ankrd26, Ankrd29, Ankrd34a, Ankrd35, Ankrd37, Ankrd40, Ankrd42, Ankrd45, Ankrd46, Ankrd50, Ankrd52, Ankrd53, Ankrd54,
Ankrd6, Ankrd66, Ankrd9, Anks1, Anks1b, Anks3, Anks6, Ankzf1, Ano1, Ano10, Ano4, Ano6, Ano7, Ano8, Anp32a, Anp32b, Anp32e, Anpep, Antkmt, Antxr2, Anxa1, Anxa11, Anxa2, Anxa3, Anxa4,
Aox3, Aox4, Ap1ar, Ap1b1, Ap1g1, Ap1g2, Ap1s1, Ap1s2, Ap2a1, Ap2b1, Ap2m1, Ap2s1, Ap3b1, Ap3d1, Ap3m1, Ap3s1, Ap3s2, Ap4b1, Ap4e1, Ap4m1, Ap5b1, Ap5m1, Ap5s1, Ap5z1, Apaf1,
Apba1, Apbb1, Apbb1ip, Apbb2, Apbb3, Apc, Apeh, Apex1, Aph1a, Aph1b, Api5, Aplf, Apln, Apmap, Apobec1, Apobec2, Apobec3, Apobr, Apod, Apol10b, Apol6, Apol8, Apoo, Apool, App,
Appbp2, Appl1, Appl2, Aprt, Aptx, Aqp1, Aqp11, Aqp7, Aqr, Araf, Arap1, Arap2, Arb2a, Arcn1, Areg, Arel1, Arf1, Arf2, Arf3, Arf4, Arf6, Arfgap1, Arfgap2, Arfgef1, Arfgef2,
Arfip2, Arfrp1, Arg1, Arglu1, Arhgap1, Arhgap10, Arhgap11a, Arhgap12, Arhgap20, Arhgap21, Arhgap22, Arhgap24, Arhgap26, Arhgap28, Arhgap29, Arhgap32, Arhgap33, Arhgap35, Arhgap36, Arhgap39, Arhgap42, Arhgap44, Arhgap45, Arhgap6, Arhgdia,
Arhgdib, Arhgdig, Arhgef1, Arhgef10, Arhgef10l, Arhgef11, Arhgef12, Arhgef15, Arhgef16, Arhgef18, Arhgef19, Arhgef2, Arhgef26, Arhgef28, Arhgef37, Arhgef38, Arhgef39, Arhgef4, Arhgef40, Arhgef5, Arhgef6, Arhgef7, Arhgef9, Arid1a, Arid1b,
Arid2, Arid3a, Arid3b, Arid3c, Arid4a, Arid4b, Arid5a, Arid5b, Arih1, Arih2, Ark2n, Arl1, Arl10, Arl13b, Arl14ep, Arl14epl, Arl2, Arl2bp, Arl3, Arl4a, Arl4d, Arl5a, Arl5b, Arl6, Arl6ip1,
Arl6ip4, Arl6ip5, Arl6ip6, Arl8a, Arl8b, Armc1, Armc10, Armc2, Armc3, Armc6, Armc7, Armc8, Armc9, Armcx1, Armcx2, Armcx5, Armcx6, Armh1, Armh3, Arnt, Arnt2, Arpc1a, Arpc1b, Arpc3, Arpc5,
Arpc5l, Arpp19, Arpp21, Arrb1, Arrb2, Arrdc3, Arrdc4, Arsb, Arsg, Arsj, Arsk, Art3, Artn, Arv1, Asah1, Asap1, Asap2, Asb1, Asb15, Asb2, Asb3, Asb5, Asb6, Asb7, Ascc2,
Ascc3, Ascl4, Asf1a, Asf1b, Ash1l, Ash2l, Asic1, Asic2, Asic3, Asic5, Asl, Asnsd1, Asph, Asphd1, Aspscr1, Asrgl1, Ass1, Aste1, Astl, Astn1, Asxl1, Asxl2, Asz1, Atad1, Atad2,
Atad2b, Atad3a, Atad5, Atat1, Atcay, Ate1, Atf1, Atf2, Atf3, Atf5, Atf6, Atf6b, Atf7ip, Atg10, Atg101, Atg12, Atg13, Atg14, Atg16l1, Atg16l2, Atg2b, Atg3, Atg4a, Atg4b, Atg4c,
Atg4d, Atg5, Atg7, Atg9a, Atic, Atl1, Atl2, Atl3, Atm, Atmin, Atn1, Atoh8, Atosa, Atosb, Atp10a, Atp10d, Atp11a, Atp11b, Atp11c, Atp13a2, Atp13a3, Atp13a4, Atp1a1, Atp1a2, Atp1a4,
Atp1b1, Atp1b2, Atp1b3, Atp2a1, Atp2a2, Atp2b2, Atp2b4, Atp2c1, Atp2c2, Atp5f1a, Atp5f1b, Atp5f1d, Atp5if1, Atp5mc1, Atp5mc2, Atp5mc3, Atp5me, Atp5mg, Atp5mj, Atp5pb, Atp5pd, Atp5pf, Atp5po, Atp6ap1, Atp6ap2,
Atp6v0a1, Atp6v0a2, Atp6v0a4, Atp6v0b, Atp6v0c, Atp6v0d1, Atp6v0d2, Atp6v0e, Atp6v1a, Atp6v1b2, Atp6v1c1, Atp6v1d, Atp6v1f, Atp6v1g1, Atp6v1g2, Atp6v1h, Atp7a, Atp8b2, Atp8b5, Atp9b, Atpaf1, Atpaf2, Atpsckmt, Atr, Atraid,
Atrip, Atrn, Atrnl1, Atrx, Atxn1, Atxn10, Atxn1l, Atxn2, Atxn2l, Atxn3, Atxn7l1, Atxn7l2, Atxn7l3b, AU040320, Auh, Aup1, Aurka, Aurkaip1, Aurkb, Auts2, Avl9, Avpi1, AW554918, Axdnd1, Axin1,
Axl, AY074887, Azi2, Azin1, Azin2, B230217C12Rik, B230307C23Rik, B2m, B3galnt1, B3galnt2, B3galt2, B3galt5, B3galt6, B3glct, B3gnt5, B4galnt1, B4galt1, B4galt3, B4galt5, B4galt6, B4galt7, B930094E09Rik, B9d1, Babam1, Babam2,
Bacc1, Bace1, Bace2, Bach1, Bag1, Bag2, Bag4, Bag6, Baiap2l2, Bak1, Bambi, Banf1, Bank1, Banp, Bap1, Bard1, Barhl2, Barx2, Batf, Batf2, Batf3, Bax, Baz1a, Baz1b, Baz2b,
Bbip1, Bbof1, Bbs1, Bbs10, Bbs12, Bbs2, Bbs4, Bbs5, Bbs7, Bbs9, Bbx, BC025920, BC029722, BC030500, BC034090, Bcap29, Bcar1, Bcar3, Bcas1, Bcas2, Bcas3, Bcat1, Bccip, Bcdin3d, Bckdha,
Bckdk, Bcl10, Bcl11a, Bcl2, Bcl2l1, Bcl2l11, Bcl2l13, Bcl2l15, Bcl2l2, Bcl3, Bcl6, Bcl7b, Bcl7c, Bcl9, Bcl9l, Bclaf1, Bcor, Bcorl1, Bcs1l, Bdkrb2, Bdnf, Bdp1, Becn1, Begain, Bend3,
Bend5, Bend6, Bend7, Best1, Best2, Bet1, Bet1l, Bfar, Bfsp2, Bglap3, Bhlhe40, Bhlhe41, Bhmt2, Bicd1, Bicdl1, Bicral, Bid, Bin2, Bin3, Birc2, Birc5, Birc6, Bivm, Blcap, Blm,
Blmh, Blnk, Bloc1s1, Bloc1s3, Bloc1s4, Bloc1s5, Bloc1s6, Bltp1, Bltp3a, Blvra, Blvrb, Blzf1, Bmf, Bmi1, Bmp2k, Bmp8b, Bmpr1a, Bmpr1b, Bms1, Bmyc, Bnc1, Bnc2, Bnip3l, Bnipl, Bod1,
Bod1l, Bola1, Bola2, Bola3, Boll, Bora, Borcs7, Borcs8, Bpgm, Bphl, Bpifa1, Bpifb2, Bpifb4, Bpnt1, Bptf, Braf, Brap, Brca1, Brca2, Brd1, Brd10, Brd2, Brd3, Brd4, Brd7,
Brd8, Brd9, Brdt, Brf2, Brinp2, Brinp3, Brix1, Brk1, Brme1, Brms1, Brms1l, Brox, Brpf1, Brpf3, Brs3, Brsk1, Brwd1, Brwd3, Bsdc1, Bsg, Bst1, Bsx, Btaf1, Btbd1, Btbd10,
Btbd19, Btbd3, Btbd6, Btbd7, Btbd8, Btbd9, Btd, Btf3, Btf3l4, Btg1c, Btg2, Btg3, Bub1, Bub1b, Bud13, Bud23, Bud31, Bzw1, C1d, C1galt1, C1qbp, C1ql4, C1qtnf1, C1qtnf12, C1qtnf2,
C1qtnf4, C1rb, C2, C2cd2, C2cd2l, C2cd3, C2cd4a, C2cd4d, C2cd5, C4b, C8g, C9, Ca10, Ca12, Ca13, Ca2, Ca3, Ca7, Ca8, Ca9, Caap1, Cab39, Cab39l, Cabcoco1, Cabin1,
Cabp2, Cabyr, Cacfd1, Cachd1, Cacna1a, Cacna1c, Cacna1d, Cacna1e, Cacna1f, Cacna1s, Cacna2d1, Cacna2d2, Cacnb3, Cacng1, Cacng3, Cacng7, Cactin, Cacul1, Cacybp, Cad, Cadm1, Cadm2, Cage1, Calb1, Calcoco1,
Calcrl, Cald1, Calhm2, Calm1, Calm2, Calm3, Calml3, Caln1, Calr, Calr4, Calu, Camk1, Camk2a, Camk2b, Camk2d, Camk2g, Camkk1, Camkk2, Camkmt, Camkv, Caml, Camsap1, Camsap2, Camta2, Cand1,
Cand2, Cap1, Capn1, Capn10, Capn12, Capn15, Capn2, Capn5, Capn6, Capn7, Capns1, Caprin1, Caprin2, Capza1, Capza2, Carf, Carinh, Carm1, Carmil1, Carnmt1, Carns1, Cars1, Cartpt, Casc3, Cask,
Caskin2, Casp14, Casp2, Casp3, Casp6, Casp7, Casp8ap2, Casp9, Casq1, Cast, Casz1, Cat, Catsper2, Catsperd, Catspere2, Catsperg1, Cav2, Cavin1, Cavin3, Cavin4, Cbarp, Cbfa2t2, Cbfb, Cbl, Cblc,
Cbln1, Cbln2, Cbln3, Cbr4, Cbx5, Cbx6, Cbx8, Cby2, Cc2d1a, Cc2d1b, Cc2d2a, Ccar2, Ccbe1, Ccdc106, Ccdc107, Ccdc110, Ccdc112, Ccdc116, Ccdc12, Ccdc120, Ccdc122, Ccdc126, Ccdc127, Ccdc134, Ccdc136,
Ccdc137, Ccdc138, Ccdc14, Ccdc146, Ccdc148, Ccdc149, Ccdc15, Ccdc150, Ccdc157, Ccdc158, Ccdc159, Ccdc160, Ccdc162, Ccdc163, Ccdc167, Ccdc169, Ccdc17, Ccdc170, Ccdc171, Ccdc174, Ccdc175, Ccdc177, Ccdc18, Ccdc184, Ccdc186,
Ccdc191, Ccdc200, Ccdc28a, Ccdc28b, Ccdc30, Ccdc32, Ccdc33, Ccdc34, Ccdc40, Ccdc42, Ccdc43, Ccdc47, Ccdc50, Ccdc51, Ccdc57, Ccdc59, Ccdc6, Ccdc60, Ccdc61, Ccdc62, Ccdc63, Ccdc66, Ccdc69, Ccdc71, Ccdc73,
Ccdc74a, Ccdc77, Ccdc80, Ccdc82, Ccdc83, Ccdc85a, Ccdc85c, Ccdc86, Ccdc88a, Ccdc88c, Ccdc89, Ccdc9, Ccdc91, Ccdc92, Ccdc92b, Ccdc97, Ccdc9b, Cchcr1, Ccin, Cckar, Ccl2, Ccl20, Ccl25, Ccl3, Ccl4,
Ccl7, Ccm2, Ccn1, Ccn2, Ccn3, Ccn4, Ccn5, Ccn6, Ccna1, Ccna2, Ccnb2, Ccnb3, Ccnc, Ccnd1, Ccnd3, Ccndbp1, Ccng2, Ccni, Ccnl2, Ccnq, Ccnt1, Ccnyl1, Ccp110, Ccpg1, Ccr10,
Ccr5, Ccr6, Ccsap, Ccser2, Cct3, Cct4, Cct5, Cct8, Ccz1, Cd160, Cd164, Cd164l2, Cd200, Cd244a, Cd24a, Cd274, Cd276, Cd2ap, Cd2bp2, Cd320, Cd34, Cd3e, Cd47, Cd55, Cd55b,
Cd59a, Cd6, Cd63, Cd72, Cd80, Cd82, Cd8a, Cd9, Cd99l2, Cdadc1, Cdan1, Cdc123, Cdc14b, Cdc16, Cdc20, Cdc20b, Cdc23, Cdc25a, Cdc26, Cdc27, Cdc37, Cdc40, Cdc42, Cdc42bpa, Cdc42bpb,
Cdc42bpg, Cdc42ep4, Cdc42se2, Cdc45, Cdc50b, Cdc5l, Cdc6, Cdc7, Cdc73, Cdca2, Cdca5, Cdca7, Cdca7l, Cdca8, Cdh10, Cdh11, Cdh13, Cdh18, Cdh2, Cdh23, Cdh24, Cdh4, Cdhr1, Cdhr4, Cdipt,
Cdiptos, Cdk1, Cdk10, Cdk11b, Cdk12, Cdk13, Cdk14, Cdk15, Cdk17, Cdk18, Cdk19, Cdk2, Cdk20, Cdk2ap1, Cdk4, Cdk5, Cdk5rap1, Cdk5rap2, Cdk5rap3, Cdk6, Cdk7, Cdk8, Cdk9, Cdkal1, Cdkl1,
Cdkl2, Cdkl3, Cdkn1c, Cdkn2aip, Cdkn2d, Cdkn3, Cdnf, Cdon, Cdpf1, Cdr2, Cds2, Cdsn, Cdt1, Cdv3, Ceacam2, Cebpa, Cebpb, Cebpd, Cebpg, Cebpz, Cebpzos, Celf1, Celf2, Celf3, Celf4,
Celf5, Cemip, Cenatac, Cenpa, Cenpb, Cenpc1, Cenpe, Cenpf, Cenph, Cenpi, Cenpk, Cenpl, Cenpm, Cenpn, Cenpo, Cenps, Cenpt, Cenpu, Cenpw, Cep104, Cep112, Cep120, Cep126, Cep128, Cep135,
Cep152, Cep162, Cep170, Cep19, Cep192, Cep20, Cep250, Cep290, Cep295, Cep350, Cep41, Cep43, Cep44, Cep55, Cep57, Cep57l1, Cep63, Cep70, Cep72, Cep76, Cep89, Cep95, Cep97, Cept1, Cerkl,
Cers2, Cers5, Ces1a, Ces1e, Ces2h, Ces5a, Cetn4, Cfap157, Cfap184, Cfap20, Cfap206, Cfap20dc, Cfap210, Cfap251, Cfap263, Cfap298, Cfap299, Cfap300, Cfap36, Cfap410, Cfap44, Cfap47, Cfap52, Cfap53, Cfap54,
Cfap57, Cfap58, Cfap61, Cfap69, Cfap74, Cfap97, Cfap97d1, Cfap97d2, Cfh, Cfl2, Cflar, Cftr, Cgnl1, Cgrrf1, Ch25h, Chac1, Chac2, Chad, Chadl, Chaf1a, Chaf1b, Champ1, Chchd1, Chchd2, Chchd2l2,
Chchd3, Chchd5, Chchd6, Chchd7, Chd1, Chd1l, Chd2, Chd3, Chd4, Chd6, Chd7, Chd8, Chd9, Chfr, Chi3l1, Chic2, Chid1, Chka, Chkb, Chmp1a, Chmp2a, Chmp3, Chmp4b, Chmp5, Chmp6,
Chmp7, Chn1, Chn2, Chordc1, Chp1, Chpf2, Chpt1, Chrd, Chrdl1, Chrdl2, Chrm3, Chrna1, Chrna9, Chrnb1, Chrnb2, Chrnb4, Chrnd, Chrng, Chst1, Chst10, Chst11, Chst12, Chst15, Chst9, Chsy1,
Chtf18, Chtop, Chuk, Churc1, Ciao1, Ciao2a, Ciao2b, Ciao3, Ciapin1, Cib2, Cibar1, Cic, Cidec, Cilk1, Cilp, Cimap1d, Cimap2, Cimip5, Cip2a, Cipc, Cirbp, Cirsr, Cisd1, Cisd2, Cish,
Cit, Cited1, Cited2, Ciz1, Ckap2, Ckap2l, Ckap5, Cklf, Ckmt1, Cks1b, Cks2, Clasp1, Clasp2, Clasrp, Clcc1, Clcf1, Clcn1, Clcn2, Clcn3, Clcn5, Clcn7, Cldn1, Cldn12, Cldn18, Cldn2,
Cldn20, Cldn34a, Cldn34c1, Cldn5, Cldnd1, Clec16a, Clec2d, Clec2i, Clec2l, Clec4g, Clhc1, Clip1, Clip2, Clip3, Clk1, Clk2, Clk4, Cln3, Cln5, Cln8, Clns1a, Clock, Clpb, Clpp, Clptm1,
Clptm1l, Clpx, Clspn, Clstn1, Clstn3, Clta, Cltb, Cltc, Cluh, Clvs2, Cmbl, Cmc1, Cmc2, Cmip, Cmklr1, Cmpk1, Cmss1, Cmtm6, Cmtm7, Cmtr1, Cmtr2, CN725425, Cnbd2, Cnbp, Cndp2,
Cnep1r1, Cnih4, Cnksr2, Cnn3, Cnnm3, Cnnm4, Cnot1, Cnot10, Cnot11, Cnot12, Cnot2, Cnot4, Cnot6, Cnot8, Cnot9, Cnp, Cnppd1, Cnpy4, Cnst, Cntd1, Cntln, Cntn2, Cntn4, Cntnap1, Cntnap2,
Cntnap4, Cntnap5b, Cntnap5c, Cntrl, Cntrob, Coa3, Coa4, Coa5, Coa6, Coasy, Cobl, Cobll1, Cog1, Cog2, Cog3, Cog4, Cog5, Cog6, Cog8, Coil, Col10a1, Col12a1, Col13a1, Col16a1, Col17a1,
Col18a1, Col19a1, Col1a1, Col1a2, Col22a1, Col23a1, Col24a1, Col25a1, Col26a1, Col27a1, Col3a1, Col4a2, Col4a3, Col4a5, Col5a1, Col5a2, Col6a2, Col6a3, Col6a5, Col6a6, Col7a1, Col8a1, Col8a2, Col9a2, Col9a3,
Colec12, Colgalt1, Commd1, Commd10, Commd1b, Commd2, Commd3, Commd4, Commd5, Commd6, Commd7, Commd9, Comt, Comtd1, Cop1, Copa, Copb2, Cope, Copg1, Copg2, Cops2, Cops3, Cops4, Cops5, Cops6,
Cops7a, Cops7b, Cops8, Cops9, Copz1, Coq10b, Coq2, Coq3, Coq4, Coq6, Coq8a, Coq8b, Coq9, Coro1a, Coro1b, Coro1c, Coro2a, Coro7, Cort, Cotl1, Cox10, Cox11, Cox14, Cox15, Cox16,
Cox17, Cox18, Cox20, Cox4i1, Cox5a, Cox5b, Cox5b-ps, Cox6a1, Cox6b1, Cox7a2, Cox7a2l, Cox7b, Cox7c, Cox8a, Coxfa4, Coxfa4l3, Cp, Cpa1, Cpa2, Cpap, Cpd, Cpeb1, Cpeb2, Cpeb3, Cpeb4,
Cped1, Cplane1, Cplane2, Cplx2, Cplx3, Cpne1, Cpne2, Cpne4, Cpne8, Cpped1, Cpsf1, Cpsf2, Cpsf3, Cpsf4, Cpsf6, Cpt1b, Cpt2, Cpz, Cr2, Cracd, Cracr2a, Cracr2b, Cramp1, Crat, Crb1,
Crbn, Crcp, Creb1, Creb3, Creb3l2, Creb3l3, Creb3l4, Crebl2, Crebrf, Crebzf, Creld1, Creld2, Crhr1, Crip1, Crip2, Cript, Cripto, Crisp2, Crispld2, Crk, Crlf2, Crls1, Crmp1, Crnkl1, Crocc,
Crot, Crtac1, Crtc1, Crtc2, Crtc3, Cryab, Cryba1, Crybg1, Cryga, Crygc, Crygf, Crygn, Cryl1, Crym, Cryz, Cryzl1, Cryzl2, Cs, Csde1, Cse1l, Csf3r, Csgalnact2, Csnk1a1, Csnk1d, Csnk1e,
Csnk1g1, Csnk1g3, Csnk2a1, Csnk2a2, Csnk2b, Cspg4, Cspp1, Csrnp2, Csrnp3, Csrp2, Cst3, Cstb, Cstf1, Cstf2, Cstf2t, Cstf3, Ctag2l1, Ctbp1, Ctbp2, Ctc1, Ctcf, Ctdnep1, Ctdsp2, Ctdspl2, Cth,
Cthrc1, Ctif, Ctnna1, Ctnna3, Ctnnal1, Ctnnb1, Ctnnbip1, Ctnnbl1, Ctnnd1, Ctns, Ctps2, Ctr9, Ctsa, Ctsb, Ctsc, Ctse, Ctsh, Ctsll3, Ctso, Cttnbp2nl, Ctu1, Ctxn2, Ctxn3, Cubn, Cuedc1,
Cuedc2, Cul1, Cul2, Cul3, Cul4a, Cul5, Cul7, Cul9, Cutal, Cutc, Cux1, Cux2, Cwc15, Cwc22, Cwc27, Cwf19l1, Cx3cl1, Cxcl1, Cxcl10, Cxcl15, Cxcl16, Cxcr2, Cxcr4, Cxcr6, Cxxc4,
Cxxc5, Cyb561a3, Cyb561d1, Cyb561d2, Cyb5b, Cyb5d1, Cyb5d2, Cyb5r1, Cyb5r4, Cyb5rl, Cybc1, Cyc1, Cycs, Cyfip1, Cyfip2, Cyhr1, Cyld, Cyp1b1, Cyp20a1, Cyp2ab1, Cyp2d40, Cyp2r1, Cyp2u1, Cyp4b1, Cyp4f16,
Cyp51, Cypt1, Cypt12, Cypt2, Cyren, Cyrib, Cys1, Cyth1, Cyth3, Czib, D130043K22Rik, D16Ertd472e, D17H6S53E, D2hgdh, D3Ertd751e, D5Ertd579e, D630045J12Rik, D7Ertd443e, D930048N14Rik, Dab2, Dab2ip, Dach2, Dact1, Dact2, Dact3,
Dad1, Dag1, Dagla, Daglb, Dand5, Dap, Dap3, Dapk2, Dapl1, Dapp1, Dars1, Dars2, Daw1, Dazap1, Dazl, Dbf4, Dbil5, Dbn1, Dbndd2, Dbnl, Dbp, Dbpht2, Dbr1, Dbt, Dcaf1,
Dcaf10, Dcaf11, Dcaf13, Dcaf17, Dcaf4, Dcaf5, Dcaf6, Dcaf7, Dcaf8, Dcakd, Dcbld2, Dcdc2a, Dchs1, Dclk1, Dclk2, Dclre1a, Dclre1b, Dclre1c, Dcp1a, Dcp1b, Dcp2, Dcph1, Dcps, Dct, Dctd,
Dctn1, Dctn2, Dctn3, Dctn4, Dctn5, Dctn6, Dcun1d1, Dcun1d2, Dcun1d3, Dcun1d4, Dcun1d5, Dcxr, Dda1, Ddb1, Ddc, Ddhd1, Ddhd2, Ddi2, Ddias, Ddit3, Ddit4, Ddost, Ddr1, Ddrgk1, Ddt,
Ddx1, Ddx10, Ddx11, Ddx18, Ddx19b, Ddx20, Ddx21, Ddx23, Ddx24, Ddx25, Ddx27, Ddx31, Ddx39b, Ddx3x, Ddx4, Ddx41, Ddx42, Ddx46, Ddx47, Ddx49, Ddx50, Ddx51, Ddx54, Ddx55, Ddx56,
Deaf1, Decr1, Decr2, Dedd, Def6, Def8, Defb25, Defb29, Defb39, Degs1, Degs2, Dek, Dele1, Dennd10, Dennd1a, Dennd1b, Dennd2c, Dennd3, Dennd4b, Dennd4c, Dennd5a, Dennd6b, Denr, Depdc1a, Depdc1b,
Depdc5, Depp1, Deptor, Dera, Derl1, Derl2, Des, Desi1, Desi2, Det1, Dffa, Dffb, Dgat1, Dgat2, Dgcr6, Dgcr8, Dgka, Dgkd, Dgke, Dgkg, Dgki, Dgkq, Dgkz, Dglucy, Dguok,
Dhcr7, Dhdds, Dhfr, Dhodh, Dhps, Dhrs1, Dhrs11, Dhrs13, Dhrs3, Dhrs4, Dhrs7, Dhrs9, Dhtkd1, Dhx15, Dhx16, Dhx30, Dhx33, Dhx34, Dhx35, Dhx36, Dhx37, Dhx38, Dhx40, Dhx8, Dhx9,
Diablo, Diaph1, Diaph3, Dicer1, Dido1, Dio3, Dip2a, Dip2b, Dip2c, Dipk1a, Dis3, Dis3l, Dis3l2, Disp1, Disp2, Dixdc1, Dkk2, Dlat, Dlc1, Dld, Dlec1, Dlg1, Dlgap1, Dlgap3, Dlgap4,
Dlgap5, Dlk1, Dll1, Dll3, Dlst, Dlx1, Dlx2, Dlx4, Dlx6, Dmac1, Dmac2l, Dmap1, Dmgdh, Dmpk, Dmrt2, Dmrta2, Dmrtc2, Dmtf1, Dmwd, Dmxl1, Dmxl2, Dna2, Dnaaf10, Dnaaf11, Dnaaf19,
Dnaaf3, Dnaaf4, Dnaaf5, Dnah1, Dnah17, Dnah2, Dnai1, Dnai2, Dnai3, Dnai4, Dnai7, Dnaja1, Dnaja2, Dnaja3, Dnajb11, Dnajb12, Dnajb14, Dnajb2, Dnajb4, Dnajb5, Dnajb6, Dnajc1, Dnajc10, Dnajc11, Dnajc12,
Dnajc13, Dnajc14, Dnajc15, Dnajc16, Dnajc17, Dnajc18, Dnajc19, Dnajc2, Dnajc21, Dnajc22, Dnajc24, Dnajc27, Dnajc28, Dnajc3, Dnajc30, Dnajc5, Dnajc6, Dnajc7, Dnajc8, Dnajc9, Dnal1, Dnal4, Dnali1, Dnase1, Dnhd1,
Dnlz, Dnm1, Dnm1l, Dnm2, Dnm3, Dnmbp, Dnmt1, Dnmt3a, Dnmt3b, Dnmt3l, Dnpep, Dnph1, Dnttip1, Dnttip2, Doc2b, Dock10, Dock3, Dock5, Dock6, Dock7, Dock8, Dock9, Dohh, Dolk, Donson,
Dop1a, Dop1b, Dot1l, Dpagt1, Dpcd, Dpep1, Dpep2, Dpf1, Dpf3, Dph1, Dph5, Dph6, Dph7, Dpm1, Dpm2, Dpm3, Dpp10, Dpp3, Dpp6, Dpp7, Dpp8, Dpp9, Dppa2, Dpy19l1, Dpy19l4,
Dpysl2, Dpysl3, Dpysl5, Dr1, Dram1, Dram2, Drap1, Drc1, Drc10, Drc11, Drc2, Drc3, Drc8, Drd1, Drd4, Drg2, Drosha, Dscc1, Dse, Dsel, Dsg2, Dsn1, Dst, Dstn, Dstyk,
Dtd1, Dtd2, Dtl, Dtna, Dtnb, Dtnbp1, Dtwd1, Dtwd2, Dtymk, Duox2, Duoxa1, Duoxa2, Dus1l, Dus2, Dus4l, Dusp1, Dusp10, Dusp11, Dusp12, Dusp13, Dusp14, Dusp15, Dusp18, Dusp19, Dusp2,
Dusp26, Dusp28, Dusp3, Dusp4, Dusp5, Dusp6, Dusp7, Dusp8, Dusp9, Dut, Dux, Dvl1, Dvl2, Dxo, Dync1h1, Dync1i2, Dync1li2, Dync2h1, Dynll1, Dynll2, Dynlrb1, Dynlrb2, Dynlt1, Dynlt2b, Dynlt3,
Dyrk1a, Dyrk2, Dyrk3, Dysf, Dzank1, Dzip1, Dzip1l, Dzip3, E130116L18Rik, E2f1, E2f2, E2f3, E2f4, E2f5, E2f7, E2f8, E4f1, Eaf1, Eapp, Ears2, Ebag9, Ebf2, Ebf3, Ebna1bp2, Ebp,
Ecd, Ece1, Ece2, Echdc1, Echdc2, Echdc3, Echs1, Eci1, Eci2, Ecm1, Ecrg4, Ect2, Ect2l, Eda2r, Edar, Edc4, Edem1, Edem2, Edf1, Edil3, Ednrb, Edrf1, Eed, Eef1a1, Eef1akmt1,
Eef1akmt2, Eef1akmt3, Eef1akmt4, Eef1b2, Eef1e1, Eef2, Eef2k, Eefsec, Eeig1, Eeig2, Eepd1, Efcab11, Efcab14, Efcab3, Efcab6, Efcab7, Efcc1, Efhb, Efhc1, Efhc2, Efhd2, Efl1, Efna5, Efnb2, Efr3a,
Eftud2, Egf, Egfl7, Egflam, Egfr, Egln2, Egr1, Egr2, Ehbp1, Ehd1, Ehd2, Ehd4, Ehmt1, Ei24, Eid2b, Eif1, Eif1a, Eif1ad, Eif1b, Eif2a, Eif2ak1, Eif2ak2, Eif2b1, Eif2b3, Eif2b4,
Eif2b5, Eif2d, Eif2s1, Eif2s2, Eif2s3x, Eif3b, Eif3c, Eif3d, Eif3e, Eif3f, Eif3g, Eif3h, Eif3j1, Eif3j2, Eif3k, Eif3m, Eif4a1, Eif4a2, Eif4a3, Eif4b, Eif4e2, Eif4e3, Eif4ebp2, Eif4ebp3, Eif4enif1,
Eif4g1, Eif4g2, Eif4g3, Eif4h, Eif5, Eif5a, Eif5b, Eif6, Elac1, Elac2, Elapor1, Elapor2, Elavl2, Elavl4, Elf1, Elf2, Elf3, Elk1, Elk3, Elk4, Elmo2, Elmo3, Elmod1, Elmod2, Elmod3,
Eln, Eloa, Elob, Eloc, Elovl2, Elovl5, Elp1, Elp2, Elp3, Elp5, Elp6, Emc1, Emc10, Emc3, Emc4, Emc6, Emc7, Emc8, Emc9, Emd, Eme1, Emg1, Emilin1, Eml1, Eml2,
Eml3, Eml4, Eml6, Emp1, Emp2, Emsy, En1, Enah, Enc1, Endov, Eng, Engase, Enkd1, Enkur, Eno1, Eno2, Eno4, Enoph1, Enpp1, Enpp2, Enpp4, Enpp5, Enpp6, Entpd1, Entpd6,
Entpd7, Entr1, Entrep2, Eny2, Eogt, Ep300, Ep400, Epb41, Epb41l1, Epb41l2, Epb41l4a, Epb41l4b, Epb41l5, Epc1, Epc2, Epg5, Epha2, Epha3, Epha6, Epha7, Ephb1, Ephb2, Ephb6, Ephx1, Ephx2,
Epm2a, Epm2aip1, Epn1, Epn2, Epn3, Epo, Eprs1, Eps15, Eps15l1, Eps8, Erap1, Eras, Erbb2, Erbb3, Erbb4, Erbin, Erc1, Ercc1, Ercc2, Ercc3, Ercc4, Ercc5, Ercc6l, Ercc6l2, Erg28,
Ergic1, Ergic2, Ergic3, Erh, Eri2, Eri3, Erich5, Erlec1, Erlin1, Erlin2, Ermp1, Ern2, Ero1a, Ero1b, Erp29, Erp44, Errfi1, Esam, Esco1, Esco2, Esf1, Espl1, Espn, Espnl, Esr1,
Esrra, Esrrb, Esrrg, Ess2, Esyt1, Esyt2, Etaa1, Etf1, Etfa, Etfb, Etfbkmt, Etfdh, Etfrf1, Etl4, Etnk1, Etnk2, Ets1, Ets2, Etv1, Etv3, Etv4, Etv5, Etv6, Eva1a, Eva1c,
Evc, Evc2, Evi5, Evi5l, Evl, Evx1, Ewsr1, Exd1, Exo1, Exo5, Exoc1, Exoc1l, Exoc2, Exoc3, Exoc3l2, Exoc4, Exoc5, Exoc6, Exoc6b, Exoc7, Exog, Exosc10, Exosc3, Exosc4, Exosc5,
Exosc7, Exosc8, Exosc9, Exph5, Ext1, Ext2, Extl2, Eya1, Eya2, Eya3, Eya4, Ezh1, Ezh2, Ezr, F13a1, F2r, F2rl1, F8, Faah, Faap100, Fabp5, Fadd, Fads1, Fads6, Faf1,
Faf2, Fah, Fahd1, Fahd2a, Faiml, Fam107a, Fam110a, Fam110b, Fam114a2, Fam117a, Fam117b, Fam120a, Fam120c, Fam124a, Fam131a, Fam131b, Fam133b, Fam135a, Fam135b, Fam13a, Fam13c, Fam149b, Fam151b, Fam161a, Fam161b,
Fam162a, Fam162b, Fam167a, Fam167b, Fam168a, Fam168b, Fam169a, Fam171a1, Fam171a2, Fam174a, Fam174c, Fam178b, Fam180a, Fam181b, Fam184a, Fam185a, Fam187a, Fam193a, Fam199x, Fam204a, Fam20a, Fam20b, Fam20c, Fam216a, Fam217a,
Fam219a, Fam219b, Fam220a, Fam221a, Fam222a, Fam222b, Fam227b, Fam229b, Fam234a, Fam234b, Fam237b, Fam241b, Fam3a, Fam3c, Fam3d, Fam43a, Fam47e, Fam53a, Fam53c, Fam76a, Fam76b, Fam78a, Fam78b, Fam81a, Fam89b,
Fam8a1, Fam90a1b, Fam91a1, Fam98a, Fam98b, Fam98c, Fan1, Fanca, Fancb, Fancc, Fancd2, Fance, Fancm, Farp1, Farp2, Fars2, Farsa, Farsb, Fas, Fasn, Fastkd1, Fastkd2, Fastkd3, Fastkd5, Fat1,
Fat2, Fat4, Fau, Fbf1, Fbh1, Fbln1, Fbln5, Fbln7, Fbn1, Fbp2, Fbrsl1, Fbxl14, Fbxl17, Fbxl18, Fbxl19, Fbxl2, Fbxl20, Fbxl3, Fbxl5, Fbxl6, Fbxl7, Fbxl8, Fbxl9, Fbxo10, Fbxo11,
Fbxo17, Fbxo21, Fbxo22, Fbxo24, Fbxo28, Fbxo3, Fbxo30, Fbxo32, Fbxo33, Fbxo34, Fbxo36, Fbxo38, Fbxo39, Fbxo43, Fbxo45, Fbxo46, Fbxo47, Fbxo48, Fbxo5, Fbxo7, Fbxo8, Fbxo9, Fbxw10, Fbxw17, Fbxw2,
Fbxw5, Fbxw7, Fbxw8, Fbxw9, Fcer1g, Fcgr3, Fcgrt, Fcho2, Fchsd1, Fchsd2, Fcmr, Fcna, Fcor, Fcsk, Fdft1, Fdps, Fdx1, Fdx2, Fdxacb1, Fdxr, Fech, Fem1a, Fem1b, Fen1, Fer,
Fer1l4, Fer1l6, Fermt1, Fermt2, Fermt3, Ferry3, Fetub, Fezf2, Fgd1, Fgd3, Fgd4, Fgd5, Fgd6, Fgf12, Fgf2, Fgf21, Fgf22, Fgf23, Fgf4, Fgf9, Fgfr1, Fgfr1op2, Fgfr2, Fgfr3, Fgfrl1,
Fggy, Fh1, Fhad1, Fhdc1, Fhip1b, Fhit, Fhl1, Fhl3, Fhl4, Fhod1, Fhod3, Fibp, Fig4, Fign, Fignl1, Filip1, Filip1l, Fip1l1, Fis1, Fitm2, Fiz1, Fkbp10, Fkbp14, Fkbp15, Fkbp1a,
Fkbp2, Fkbp3, Fkbp4, Fkbp6, Fkbp7, Fkbp8, Fkbp9, Fkrp, Fktn, Flad1, Fli1, Flna, Flnb, Flnc, Flot1, Flot2, Flrt3, Flt1, Flt3, Flt3l, Flvcr1, Flvcr2, Flywch1, Flywch2, Fmnl2,
Fmnl3, Fmo1, Fmo5, Fn1, Fn3k, Fn3krp, Fnbp1, Fnbp4, Fndc1, Fndc3a, Fndc3b, Fndc4, Fndc5, Fnip1, Fnta, Fntb, Focad, Folr1, Fos, Fosb, Foxa3, Foxc1, Foxc2, Foxf1, Foxf2,
Foxj1, Foxj2, Foxj3, Foxk1, Foxk2, Foxm1, Foxn3, Foxo1, Foxo3, Foxo6, Foxp1, Foxp2, Foxp3, Foxp4, Foxred1, Foxred2, Fpgs, Fpgt, Fra10ac1, Fras1, Frat1, Frat2, Frg1, Frg2f1, Frmd4a,
Frmd4b, Frmd5, Frmd6, Frmd7, Frmd8, Frmpd1, Frrs1, Frs2, Frs3, Fry, Fryl, Frzb, Fscn1, Fsd1l, Fsip2l, Fstl1, Fstl3, Fstl5, Ftcd, Fth1, Fthl17a, Ftl1, Fto, Ftsj1, Ftsj3,
Fubp1, Fuca1, Fuca2, Fundc2, Fuom, Furin, Fus, Fut10, Fut2b, Fuz, Fv1, Fxn, Fxr1, Fxr2, Fxyd3, Fxyd4, Fxyd5, Fxyd6, Fyb2, Fyco1, Fyn, Fyttd1, Fzd1, Fzd2, Fzd4,
Fzd5, Fzd6, Fzr1, G2e3, G3bp1, G3bp2, G6pc3, G6pdx, Gaa, Gab1, Gab2, Gabarap, Gabarapl2, Gabbr1, Gabbr2, Gabpa, Gabpb1, Gabpb2, Gabra1, Gabra2, Gabrd, Gabrg3, Gabrq, Gad1, Gadd45g,
Gak, Gal3st1, Galc, Gale, Galk2, Galns, Galnt1, Galnt10, Galnt11, Galnt14, Galnt15, Galnt16, Galnt18, Galnt2, Galnt4, Galnt9, Galntl5, Galr3, Gamt, Gan, Ganc, Gap43, Gapvd1, Gar1, Garem2,
Garin1b, Garin5a, Garre1, Gars1, Gart, Gas1, Gas2, Gas2l3, Gas6, Gas7, Gask1b, Gata1, Gata3, Gata3un, Gata4, Gatad1, Gatb, Gatc, Gatd3a, Gba1, Gba2, Gbe1, Gbf1, Gbp4, Gbx1,
Gca, Gcat, Gcc2, Gcdh, Gch1, Gclc, Gclm, Gcn1, Gcnt1, Gcnt2, Gcnt7, Gda, Gdap1, Gdap2, Gde1, Gdf11, Gdf9, Gdi1, Gdi2, Gdnf, Gdpd1, Gdpd5, Gem, Gemin2, Gemin4,
Gemin5, Gemin6, Gemin7, Gemin8, Gen1, Get1, Get3, Get4, Gfap, Gfi1b, Gfm1, Gfm2, Gfod2, Gfpt1, Gfpt2, Gfra1, Gfra2, Gfra3, Gfus, Gga1, Gga2, Gga3, Ggact, Ggct, Ggcx,
Ggh, Ggn, Ggnbp1, Ggnbp2, Ggps1, Ggt5, Ggt7, Ggta1, Ghdc, Ghitm, Ghr, Ghsr, Gid4, Gid8, Gigyf2, Gimap1, Gimap5, Gimap6, Gimap9, Gin1, Ginm1, Gins1, Gins2, Gins3, Gins4,
Gipc1, Gipc2, Gipc3, Gipr, Git1, Git2, Gja3, Gja5, Gjb1, Gjc1, Gk2, Gk5, Gkn3, Gla, Glb1l, Glb1l2, Glcci1, Glce, Gldn, Gle1, Glg1, Gli1, Gli2, Gli3, Glipr1l1,
Glis3, Glmn, Glmp, Glod4, Glp1r, Glra1, Glrb, Glrp1, Glrx2, Glrx3, Glrx5, Gls, Glt6d2, Glt8d2, Gltp, Glud1, Glul, Gm10135, Gm10160, Gm10382, Gm10392, Gm10447, Gm10549, Gm10644, Gm10715,
Gm10717, Gm10719, Gm10750, Gm10762, Gm10778, Gm10964, Gm10974, Gm11042, Gm1110, Gm11149, Gm11168, Gm11175, Gm11214, Gm12258, Gm12728, Gm12888, Gm13274, Gm14137, Gm15128, Gm15217, Gm1587, Gm17324, Gm17374, Gm17606, Gm19426
